Organism: Homo sapiens
Source: Enrichr library Virus-Host PPI P-HIPSTer 2020
Set type: human proteins that interact, or are predicted to interact, with a virus or viral protein
Resource: http://phipster.org/

Genes (15):
APP, STAT1, ATM, STAT3, SRC, YWHAQ, YWHAH, ESR1, YWHAZ, YWHAB, SFN, YWHAE, GRB2, YWHAG, BRCA1

Gene list: Marburg virus - Musoke, Kenya, 1980 VP24 (gene: VP24)
